Organism: Rattus norvegicus
Source: Rat Genome Database disease ontology annotations
Evidence codes: ISO sequence orthology; ISS sequence or structural similarity

Genes annotated directly (1):
- Slc6a19 (solute carrier family 6 member 19): ISO from CTD; ISO from OMIM; ISO from ClinVar PMID:15286787; 1 more | susceptibility, ISO PMID:15286787

Disease: Hartnup disease
An amino acid metabolic disorder that is caused by abnormalities of the renal tubules and is characterized especially by aminoaciduria involving only monocarboxylic monoamines, a dry red scaly rash, and episodic muscular incoordination due to the effects of the disease on the cerebellum.
Identifier: DOID:1060
Synonyms: aminoaciduria, Hartnup type; deficiency of tryptophan oxygenase; Hartnup disorder; HND; neutral 1 amino acid transport defect; neutral amino acids transport disorder
Parent terms: is a Renal Aminoacidurias; is a Metabolic Brain Diseases, Inborn; is a Amino Acid Transport Disorders, Inborn; is a amino acid metabolic disorder
